# DND-41 (part 1 of 2)

Organism: Homo sapiens
Source: Harmonizome dataset COSMIC Cell Line Gene Mutation Profiles
Set type: cell line
Association: gene-cell line associations by mutation of gene in cell line
Measurement: gene mutation by data aggregation

cell line derived from haematopoietic_and_lymphoid_tissue (Cancer Cell Line Encyclopedia)

Genes (3475):
SLC9D1, TMEM102, SCN4A, TLNRD1, UBR4, EHMT2, HINFP, PCDHB11, BNIP3L, MASP2, PIP5K1A, SOX1, RAB17, DNAH14, ZC3H18, LYSMD3, ADAR, MAP1S, HDAC9, ZNF679, TNFAIP3, CFAP46, FRMD5, AP1S1, PTH1R,
NRM, CDK11B, TRIM55, AKAP12, HUWE1, ZNF609, NCDN, SH2D7, CACNB1, COL6A1, LTN1, GNA13, OXA1L, GALNT6, PRSS36, KBTBD6, MON2, COPB1, PAQR8, NCKAP5L, LHX4, UTP18, RNF6, NEUROD6, SUPV3L1,
PPP1R16B, SH2D3A, EMID1, CNGB3, FREM3, COL4A1, ARHGEF1, ACSS1, UBE2Q2, KDM2A, ERI1, HMX3, OR2V2, ZNF165, FAM199X, MYBPHL, FDX2, DAB2IP, BYSL, MYL6, LONP1, SLC20A2, EEF1DP1, PPP4R1, OR51F1,
MARCHF11, SLA, GLE1, PRKD2, WIPI2, ZNF695, VPS37A, PIDD1, EXOC3L2, LGI1, SLC5A5, CHD9, FHOD3, CFAP251, GPCPD1, KCNMA1, RUFY2, NUSAP1, PKD1L1, CCNF, ITSN2, FA2H, TMC7, DCT, ZMYM1,
NARS2, USHBP1, MKI67, KLHL6, IFI35, WDR7, SLITRK3, NFIX, GDF5, UBOX5, PRDM2, ZGLP1, DTNBP1, SDF4, NOL8, CBLL1, TRIM14, DIP2A, WDR87, FAT2, SHC4, ITGAL, GBA1LP, ZBTB3, ASH1L,
KRT15, ZC3HAV1, HOXA11, TMTC2, TCF7L2, PCDHA2, CGAS, CRB2, ATP2B3, KCNN2, FBXW2, RTL1, KCNH3, GABRB3, TESPA1, UQCR11, NFIB, KASH5, RCBTB2, SEZ6, RBKS, LOXL1, HK1, GARIN3, ZMYND11,
ZFAT, GNE, NDUFV3, NOVA2, FBXL14, HOOK2, GPC3, NDN, ERGIC3, UGT1A1, PKNOX1, TXNIP, HOXB9, AKNAD1, GREB1, PTPRC, CREB3L4, ENDOG, TUBB4B, ZNF114, ZNF625, PHTF2, CBLB, CHST15, SYT15,
FZD10, LRP6, DOCK5, PHC3, PGAM1, SLC38A9, MAML3, MSTN, RBBP7, LZTS2, ICE1, AMZ1, MED13, EDC4, RFX7, GPR3, MLXIP, STK36, MAST3, PIEZO2, PPP1R9A, PRSS55, ANAPC5, ZIK1, ANKRD13D,
HIRIP3, USP5, SIX2, DSC2, RPL15, SLC66A1, H4C12, MMP25, ILF3, ACTR3B, GOLGA4, CAMSAP3, TFRC, ATP2B2, AHRR, TES, ABLIM3, CBX6, PDCD11, HAUS3, FYCO1, SGSM2, H4C9, ABCA13, TCP11,
RPL5, GIGYF2, PCDHGA2, TTC39A, BAZ2B, TMC2, TRIOBP, ZNF547, MBD5, ZNF326, DLGAP2, PCDHA7, PPP1R16A, RGS7BP, SLC22A7, ZNF862, DGKB, SFT2D2, FAM78B, TBC1D20, TRIP4, ARHGAP35, SLC67A1, IQCH, ANAPC7,
RAB11FIP3, EEA1, INHBB, TMEM51, PDE7A, CASZ1, PCDHG@, TDRD6, HES7, AMMECR1, CD4, CTBP1, SLC35E3, INVS, ARFGEF1, KCNG2, TUBAL3, FOLR2, H2BC15, BIRC6, HMSD, ARIH1, HIVEP3, RPL17, DEDD,
NOS1, TP53, DSG2, ABCB5, SCYL1, GPR18, GDF5-AS1, HS6ST3, ITGB8, DECR2, GRHL2, OR52D1, SLC13A2, CDC5L, CASR, COL19A1, CD8A, PSAP, SNX19, ST8SIA2, RRAS, CNBP, TRPM2, SEPTIN3, USP9X,
CCDC116, MS4A12, SH3BP2, HK3, MAGED2, LAMB2, ULK4, RGMB, ADAMTSL4, CR1L, IL27RA, BIN2, ADORA2A-AS1, PCDH8, HDAC7, CLIC1, PUS1, SLC45A2, MAP2K4, KIF22, PRKCA, FOXN3, MTMR8, VWCE, PLCL2,
DNAJC16, ADAMTS13, TBX19, CELSR3, KCNU1, HADH, SDR9C7, FHOD1, ZNF689, POU3F2, SRL, TK2, AASS, ITGB4, CATSPERT, TOX4, TNFRSF11B, TBC1D2, PRDM9, SLC1A5, NLRP3, SORL1, PIEZO1, JAKMIP3, EPHB2,
PRAMEF6, ZFP36L2, MPC2, PCDHGB7, APRT, ABL2, SNX2, KCNG4, POLR3A, RPUSD2, KCNE2, FZD7, MEGF11, GRK2, IRAK1, NEBL, MTDH, KDM5A, HTR2C, ARID2, FBXL16, UNK, ITGA9, IPCEF1, RAPGEF4,
KRI1, APOBEC3F, BLTP1, HORMAD2, HOXD11, PER2, SKIC2, CP, CREBBP, NBEAL1, CD80, TGS1, GRB2, SYNPO2, GOLGA3, DNAJB13, MYO10, SLC7A9, TRAFD1, RAB3GAP1, SLC39A8, DAXX, AMZ2, YBX1, KLHL8,
OGT, RND3, MUC4, SERHL2, CD248, QTRT2, FGD5, SIPA1L1, RETREG3, DHRS13, CDK5RAP3, PHOX2B, TEAD1, SLC37A4, SLC6A11, SIPA1L2, KIF6, XPNPEP2, CMTM1, ELMO1, SPMAP2, IGF2R, ARHGEF6, SNRNP200, NUP98,
PLS3, BAP1, NFE2L1, CARMIL2, ATG13, PRKCH, CD101, GPR173, IL1RAP, TBL2, VLDLR, EGR3, MXRA5, GPR52, KCNN3, ARNT2, PLP1, COL4A2, CD180, CAPRIN1, NPHS1, RGL2, KDM3B, SORBS3, CLMN,
ZNF697, ZNF652, AZIN1, ALOXE3, NTNG1, BTBD8, SYNE2, CIP2A, VPS11, PDILT, TVP23B, ENTPD7, CRADD, PSAPL1, AP1B1, RBM15, PLEKHM1, CD2AP, TOPORS, TRIM71, NEDD9, SERBP1, GGT7, PTPRD, ITGAD,
KRAS, KAT5, LRRC8A, PGLYRP4, F13A1, NCOA6, RICTOR, TFAP2D, BCL7A, ENTPD6, CNGB1, ZHX3, OR10Z1, MORC4, NIBAN1, RBM20, PPP2R2C, TUBA1B, DIS3L, UPK1A, ZFHX4, OR2L13, EIF3K, SIGLEC1, AMIGO2,
TUBA3C, FBXL18, NRROS, PRDM15, CNKSR2, KHDC1L, CSRNP2, SWAP70, ACAN, RNF103, RALGAPA1, NR1H3, PPTC7, SUSD4, ZNF407, EOMES, FAM120C, IL4, KRTAP19-8, BRICD5, HOXD12, OAS2, GGT2P, CGREF1, ELAVL3,
ZNF77, NRP2, AP4M1, MBNL1, SH3GLB2, CDC50A, GRIK2, ALDH1L1, CLCN3, ZNF341, STAM2, KLF7, IFNA10, FANCB, SLC16A4, TSGA10IP, HAUS5, ZIC5, ADAMTSL1, LRRC23, DIP2B, FOXD3, SCARF1, CLK3, TPM3,
CLRN1, MDM4, HOXC5, EMP3, CITED2, SLITRK1, SH2D3C, SI, ZNF155, MTFR1L, DSP, HCN4, CCNE1, WDR5, CFHR4, LMTK2, PLEC, FRZB, CTSD, PLA2G15, ST8SIA4, H2AC7, UNC13A, CHMP5, MRPL19,
IL17RB, MED25, ATP2B4, GRIK4, PCDHB6, TXLNA, QKI, ZNF3, TAF3, CLSTN3, PODXL2, PRKDC, NYNRIN, RECQL4, PRDM8, INSR, GPM6A, NEIL3, TMEM161B, SYT8, PRX, ACSL4, NTRK1, KLHL35, TBR1,
SYTL3, ZCCHC8, CDC50B, EXOC3, CASKIN2, KLHDC3, NOX5, CDC40, ACAP1, POLR2A, LRRC14, AFF1, C2CD3, DEFB129, BRD7, SUSD1, BSN, TNFSF10, POLR1E, KMT2E, SIRT7, PHF12, EBF3, USP40, LRWD1,
PLAG1, RABGAP1L, ATP10B, FAR1, KIRREL2, ZNF613, NR1D2, ZNF646, GALR1, SACK1G, PRELID3A, LENEP, ZACN, AP5Z1, HOXD13, AFF4, SPHKAP, TCERG1, TMEM198, PALMD, KIAA1671, DAPP1, SACK1E, OFCC1, PTPRG,
OCRL, DNMT1, CSF1R, LRRC71, SNRK, TP53BP2, KDM6B, RYBP, KLHL1, AP5M1, NFE2L2, PPP2R5B, SETD5, SSH1, ZNF577, METTL2A, MAP3K6, HLA-B, IGFBP2, DUSP22, RASGRP1, PCDHA11, TAF9, PDS5B, OMG,
CLTC, DNAAF5, HOXC8, ZNF768, DCAF15, SDC3, PLAT, ANKHD1, ST8SIA1, DUSP10, CYP27B1, PADI3, SCN8A, CSK, ELAVL2, CTNNA2, MAP3K7, UGT2A1, TRIM41, SMIM11P1, ARHGEF37, EGR1, MOGAT1, CACNA1I, ZFTRAF1,
UBE4A, CFHR2, SMAD7, AFG1L, DENND1C, YLPM1, ABCA6, MPG, PTP4A1, ZZZ3, SHMT2, TUBA1A, ANO5, WDR81, PRRX1, NAALADL2, NEK1, TNP2, MUS81, S1PR4, TNR, PANK1, CCDC6, PPIL6, NEK6,
PCDH19, TBL3, RAG1, KCNA6, MIEF1, PCDHB5, RALGDS, CMTR1, PSD, ZNF280A, PLEKHA3, ACRBP, PRPF40A, SYNE1, DLGAP3, NPAS1, SNAI3, CHEK1, TNRC6B, XIRP2, CDK3, PHB2, CENPF, ROCK2, LHFPL4,
IFT81, PSMD7, IFNAR2, BRD2, LMAN1L, H2BC6, APOL4, RNPC3, KRT16, LIMCH1, CNOT4, ARL14, RPAP2, VWDE, SLC7A2, MYBPC2, H19, ATP6V0A4, PKD2, TM9SF2, SLC25A13, ELF1, GABRB1, GRM1, KLRC4,
GPR87, CPSF1, NOL4, CACNA1G, STX4, THOC6, XDH, FARP2, PURG, MYB, ZGPAT, ERAS, KRTAP12-1, CFH, SPTAN1, HOXA4, ARID5A, HIVEP2, FBLN2, HOXD9, RUFY3, PARS2, LDB1, DENND2A, NSD1,
DAAM2, SLC12A5, PPP2R3A, DENND4C, GDI1, KCNIP4, PCDHB15, C2CD5, SLA2, GPSM2, TRAF3IP2, FAM167B, CDC42BPB, MAP2, ZSCAN5B, RHOB, NRG1, CNN2, CA14, LRP1, SHROOM4, PSMD1, TMEM52B, ROBO1, SLC15A3,
CELSR1, PLXNC1, RPL22, TYK2, SLTM, SGSH, PAPOLA, SREK1, MADD, CA3, INO80D, PPM1G, UBFD1, PPP1R10, COPS7A, OR7C1, IRF7, NACA, ZNF703, PLB1, ANK2, EHD2, STS, CFAP58, EML6,
ZNF148, EXOSC1, TOR3A, ZSCAN25, ATP13A1, ANKRD11, ARAP2, SMG7, SIX1, ADCY10, WDTC1, RASAL2, SAMD4A, MGAT2, AHNAK, FBH1, ANAPC2, ZBTB1, PDCD10, CFAP65, BAZ1B, ZNF583, DYRK1A, LYPD1, ASIC2,
ICAM5, SENP1, DOCK11, COL22A1, NSD3, LAMA5, HDX, CLDN12, ARAP3, DHX36, ZNF423, LAMA3, QRICH2, LIPN, HCN3, NISCH, LETM1, SNX18, NCOA2, FOXK1, ING1, ADRA1B, NBPF20, COX20, ATP10A,
DUOX2, RHAG, FN1, ROBO2, RSBN1, ASH2L, PAXBP1, PPIP5K2, DKK2, FOXP2, CORO1A, MARS1, SIRT5, WNK2, TP63, IKZF1, CREB1, CSMD1, SCML2, WRNIP1, NHS, EXOG, NOX1, LCMT1, ADGRL2,
AHNAK2, PCNP, SAMD12, BBS12, SYN1, OR2A4, CUL9, USP7, FGD2, EHD3, DCST1, HLCS, GUCA1C, FOCAD, PIWIL3, SPEF2, ARHGEF38, EFCAB8, AMPD2, RB1, DDX28, ZNF233, MAP2K7, ITK, DPP8,
DEF6, OR5AP2, VPS13B, MATK, IDE, UNC13C, FER1L6, CIMAP1C, AAK1, DTX3, ZNF780A, SLC35B3, HOXA2, ZFC3H1, VCPIP1, LIMD1, NPTN, POU3F1, ITGAE, COIL, FGF8, CEP170, TBC1D4, TXNRD1, PAIP1,
NAXE, CNGA1, SLC44A3, AKR1A1, MDGA2, TOX, DSCAML1, MIA2, PROCR, OR52R1, PKDREJ, RHPN1, DMD, PRODH2, SLC17A7, TTLL12, CCAR2, SMTNL1, CHAC1, PRM2, PRICKLE2, PTCHD1, AGPAT5, AMER2, TMPRSS13,
FAM20A, BPTF, HIPK2, MYH15, POU6F2, ZNF318, ELP2, TNRC18, LIPE, MDC1, HIF1A, ISG20L2, CCND3, DDX41, TRO, KANSL1, ARHGAP30, IMPG2, ZKSCAN1, PCMT1, IDH1, REC8, ARHGAP31, STYXL2, DNAAF2,
UBN2, SF3A1, TEF, RTN4, MYO1D, OR5K3, LENG1, ADGRE5, XKR4, DCP1B, TCL1B, JARID2, LRRC7, CDK2, KLHL29, ST3GAL1, LSP1, ENOSF1, ABCC5, JMJD7-PLA2G4B, MGAT4A, XPNPEP1, SRPK1, MGAM, RDH8,
BRD1, DNAH2, GTF3C1, YTHDF3, DDX12P, GRID2IP, CYP46A1, OR2B6, CSF3R, PPIP5K1, ELOA3P, TNPO1, RAB14, TAB3, KLHL15, CADPS2, SCFD2, MCM8, ODF1, CPT1C, UBE2L3, APBB1, LRRTM1, UBXN1, SLC12A2,
GSE1, DNM1, ABCA1, COX4I2, CCDC62, ZFP90, GALNT5, TIMM50, TRAPPC5, KIFC1, MMADHC, SLC12A3, TUBG2, MSN, CDC37L1, NCOR1, CLUH, SPOPL, TRIB2, FDFT1, CNTN2, USP25, TUBA4A, SPATA24, IKZF5,
SKIC3, MTX1, RBBP6, MPPED2, SPRR3, SIN3B, PRPF31, PPP3CB, EEF2K, SCN10A, SMARCD1, MFAP1, BEND5, SFRP2, HNRNPM, NKD1, USP17L2, MLH1, RNF180, SDR16C5, ORAI3, FOXL2, MGA, ZFYVE26, BRCA1,
TP53I13, CCM2, ZIM2, RDH11, ECD, ZNF638, WBP2NL, KCNA2, KCNA4, ADGRG2, ZNF222, MAP3K12, OR10H2, TECPR2, HEXD, MRPS18A, KCNK12, CNTNAP5, MKNK1, SPAG5, GLIS3, CERS2, LOXHD1, ANKHD1-EIF4EBP3, HMGB1,
UBQLN4, ZNF362, ENPP5, SP1, SERPINB9, WNT5B, GNMT, ASAH1, CLSTN1, TCF7, SUN1, TFCP2L1, NAA10, PPRC1, SEMA4B, NAIF1, OR51B2, FGF18, SERPINB1, PCDHB14, KIR2DS4, COL6A3, NOTCH2NLA, BAG6, GLRB,
TECPR1, KCNS2, TANC2, SLC17A2, TNFRSF11A, PKLR, PANK2, SERF2, EPC1, GPS1, GIMAP1, NTRK3, WNT10A, SMARCA4, OTP, ADGRE1, IFT80, PDP1, ZNF224, LCLAT1, UMODL1, COL20A1, BPIFB6, FXYD5, LGR4,
DDIT4, FBN3, PRODH, SMARCC2, NEMP1, DSG3, POLR1G, LGR6, SOX30, NBPF10, TYRO3, GAB2, CYP2C19, MSL2, PDE3B, DNAH5, NCEH1, AP1G1, MEX3C, FBXO7, CARMIL1, B3GALT4, ZIC2, HOXB2, REEP4,
PLEKHA5, DYNC1LI2, FLOT2, PLAGL2, RPS6KC1, KBTBD2, MTCL2, NCOR2, NEDD1, ECM2, HSPA8, PRDM11, ALDH3B2, TIAM2, EVL, DDX5, CACNA1D, SFI1, CNOT3, SMG5, COL8A2, ODAM, LRP8, CHEK2, TIPARP,
GRAMD1B, MARK2, HYOU1, VEZF1, TLX3, RPS12, RDH5, ARSI, B4GALNT3, LRRC4, SH3PXD2A, DNM2, IDI2, ADPRS, PSMB10, ZNF441, STK24, PKN3, HNRNPD, H2AC25, UBE2N, SIX4, NR2E1, CSNK1A1L, HASPIN,
SYNGAP1, SRCIN1, CLPB, TLN2, MEF2A, ANO4, PKD1, MAML1, NUDT22, DUSP12, ARSG, PAN2, FAM184A, BOLA3, PRRC2B, GIT2, PDZD7, LRRFIP1, VCPKMT, B3GALT1, OIP5, COPS2, CAPNS2, ZNF219, ARPC5L,
DYNC1I1, FAM135A, DGKH, KLF5, BCL2L1, FBXO11, LSS, CACNA1E, ZNF687, MLXIPL, TAB2, RHO, TTC6, GMPR2, EML3, MMP27, B4GALNT4, PPP1R13L, LST1, AMPD1, DHPS, MSI2, DMAC2, EBF1, WTAP,
SPTBN2, ITIH3, RBP3, LCE5A, DAZAP1, ZNF385D, PCED1A, ZNF558, TBX6, DST, RNF157, JADE1, OLA1, ZNF462, STX19, SRRM2, KBTBD4, EP300, EIF5B, PPP1CC, CILK1, NOTCH1, TUBB2A, PHF21A, NALF1,
RMND5B, CNPY2, LZIC, SPEN, EP400, PCBP1, SF3B3, SEC23IP, SMARCD2, ITPR2, FHAD1, ANGPTL3, TUFM, OSMR, CDCP1, GALNTL6, LTB, MYH9, ANKRD34A, ZNF616, CORO1B, MROH7, PTPRS, CORO7, RBM4,
ZC3H3, HHLA1, SLC9C1, UPF2, MTFR2, DNAJC22, MAP1A, HEXIM2, ZNF208, ARL4C, UBE3B, APOB, RFX2, VEGFC, PDE12, TRPV4, GPRIN1, PARP1, ALDH7A1, ARHGEF12, LZTR1, ERAP2, EPPK1, ZNF552, CARD11,
PCDH1, ANKS1B, CLPTM1L, KLHL26, AEBP1, COL5A1, MSH5, P2RX5, NCAPD3, MTR, RACGAP1, PTEN, DGKZ, TMEM54, DVL1, FADS2, NBEAL2, COL3A1, APH1A, TRRAP, TMEM201, FGF13, HELZ, ANKRD18A, PABPC5,
CNOT1, ZNF230, LUC7L2, XKRX, FADS1, TCP1, NKX2-1, TP53I3, PEG3, SPAG4, PPM1B, CCKAR, ZNF23, STON1, CPEB3, SLITRK2, ASNSD1, TRPS1, DEPDC5, DONSON, RGPD3, CHMP7, MUC5AC, TUBB, ASAH2,
SASS6, PRKD3, TAFAZZIN, MTUS2, MTOR, CIMAP1B, SCAMP4, CTTNBP2, NEIL2, TLK1, EHBP1L1, BICRAL, RALGAPA2, MCM9, USP47, FGFR3, MNMIP1, KRT8P11, ABHD12B, FRAS1, PWWP2B, APEX2, KLF11, WBP1, DNAAF19,
MYLK3, ARID4B, PRDM16, DMGDH, OBP2B, RAB22A, VRTN, STK11, MCHR1, FSCB, DGKA, IMP4, WAC, FOXG1, TMPRSS3, IKZF3, FBXO42, SEMA6D, TRPC4, NRAS, SLC25A19, ZSCAN10, ITM2B, BRWD3, FEM1B,
SATB1, GYG2, VIPR1, PTPN22, PLEKHG4B, PPA1, ZNF791, EIF4A1, PTPRF, SUSD2, PAX1, AKR7A2, ZNF263, ENO3, CDCA2, ARGLU1, SH3BP4, SLC38A10, MOV10L1, PDGFRB, TNC, BMP4, PXMP2, ZMIZ1, CRHR2,
MYH2, TPCN1, ADCY1, TADA1, HCFC1, LRBA, FNDC7, C6, NAV3, PTCH1, BLM, COL7A1, EPHA5, STAG2, STT3A, ARHGDIG, MSTO1, CLIC6, KATNIP, ATAT1, CACNG3, NLGN4Y, UNC79, MVB12B, CCL21,
ZNF442, SEC24C, CAPS, DUSP2, DCLK1, SERPINA11, LYST, SGCA, AGAP2, MDN1, MACO1, BANP, HMCN1, DNMT3B, TAT, CENPM, RAB11FIP5, MARCHF2, ABHD17A, OR8J1, ACACB, HOXD3, RPL10L, BCAS1, HOXA7,
ZP3, MAFG, SET, TAS2R10, NAV1, SF3B1, MICALL1, ABCB6, KLHL22, CAPZA3, ALDH2, TMEM44, EIF2S3, ODF2, OR6C1, EIF3A, CUL7, ABCB11, RPS6KA3, SLC6A12, SDCBP2, VEPH1, SLC6A20, PKHD1, SLC1A4,
MYBPC3, KBTBD8, TTC7B, KLHL11, SQOR, VCAN, FBXL15, DKK4, TTC7A, ZNF35, PYGM, TMEM168, PLCG1, LUC7L3, L3MBTL2, ZNF275, JAG2, PPP6R1, GDF7, SLC25A43, WDR48, FGF16, KRT82, IL20RB, MCOLN3,
ADD3, ARHGAP23, PITPNM1, KIF1C, NPIPB15, TAS1R2, PBX3, DEPDC7, SLC2A5, PCDHA6, RIMS1, IRS4, KIF3C, PUM1, RINT1, HAL, ZNF564, DYSF, CPSF7, DGKE, CBLN3, SDK2, CHD5, KLHL14, KLRK1,
HEPACAM, SH3GLB1, GPHRA, BACE1, MRC2, MAP4K4, UCP2, ALOX12B, TENM1, CEP70, ADGRA2, ESF1, UNC5D, IFT122, MED12L, PI4KB, FOXA2, KDSR, CADPS, CHRNB4, TLCD4, KDM6A, UBE2O, LY6G6E, EHBP1,
XBP1, ITPRIPL1, LHX1, IL1RAPL1, PALM2AKAP2, GEMIN6, AKAP6, A1CF, ABCA3, TRAPPC10, NRXN1, PDIA2, AMOTL1, TCF20, UBR1, RIPOR1, TAF5L, SBNO1, NAA15, GLDC, YTHDC1, SEC62, HNRNPH1, SLX4, TSC22D2,
MAP3K2, NSFL1C, DSG1, MCAM, VAMP2, ARHGEF15, MIER1, PRAMEF1, MTCH1, ST3GAL2, MAP7D1, OR8A1, DIDO1, TGFB2, KCNQ2, TINF2, CEACAM5, SLC27A2, GK5, RNF4, RBM27, OSBP, NSD2, GCDH, TRIM15,
CC2D1A, ZNF532, GPR4, SKA3, MYO7B, ROR2, PDCD6IP, NKIRAS2, COX15, FAAH, CSPP1, ARRDC3, GRIN2D, SIAE, P3H3, LATS2, TMEM164, ERBB3, PLA2G4A, DRGX, SERPINB7, TMEM39B, TSTD2, TYR, NEDD4L
